Set: Medial preoptic area
Species: Mus musculus
Database: Enrichr library Allen Brain Atlas
Set type: genes expressed above or below the brain average in a brain structure
Resource: http://www.brain-map.org/

Up-regulated or higher (301):
Acvrl1, Adam30, Adamts18, Adgrg1, Ahsg, Akr1b10, Alppl2, Amigo2, Amy2b, Anapc4, Ap4m1, Hap1, Apoa1, Ar, Arhgap27, Arhgap36, Arhgap4, Arl10, Arl6, Armc10, Arvcf, Asb4, Ascl1, Atxn1, Avp,
Bace2, Baiap3, Blcap, Bub3, C12ORF10, C14ORF180, C17ORF80, C20ORF194, C5ORF42, Cadm1, Calcr, Canx, Cartpt, Castor1, Cbx5, Ccdc180, Ccdc82, Ccn4, Ccnj, Cct6b, Cd8b1, Cd99l2, Cdk5rap1, Cdkn2c, Cebpe,
Cfb, Chd1l, Chek1, Cib2, Cln3, Cnn2, Cnot10, Colec11, Commd8, Coq8b, Cybb, Cyp26a1, Ddx39a, Ddx39b, Derl2, Dgkk, Dlk1, Dlx1, Dnajc11, Dner, Donson, Dppa4, Dync2h1, Ebf4, Ece2,
Ecel1, Eef1a1, Efna5, Eno4, Epm2aip1, Eps8l1, Erp29, Esr1, Etfa, Exoc3l2, Faim2, Fbxo10, Fbxw10, Fhad1, Fhl1, Fkbp6, Frmpd2, Fstl5, Fxyd4, Fxyd6, Gabrg1, Gabrq, Gad2, Gal, Galr1,
Gbx1, Gdpd2, Get1, Gjd4, Glg1, Gnai2, Gnb2, Gnl3l, Golga5, Gpc3, Gpld1, Gpr101, Gpr22, Gpr87, Gpx3, Grb10, Grik1, Grtp1, Gtf2h2, Ngb, Hand1, Hdac6, Hdac7, Heatr1, Hesx1,
Hoxa10, Hoxb8, Hsd17b13, Hsd3b7, Idh1, Idh2, Ifit1bl2, Igbp1, Igfbpl1, Il27ra, Il4i1, Ints8, Itih3, Kcnk16, KIAA0895, KIAA1024L, Klhl8, Klk10, Kmt5c, Kprp, Kti12, Lancl1, Lims2, LOC102288414, LOC728392,
Lrrc36, Maged1, Magel2, Map3k11, Marchf7, Marcksl1, Mc4r, Mef2a, Mesd, Mest, Metap1d, Mettl1, Mmachc, Mpo, Mthfr, Mttp, Myd88, Mzf1, Mzt1, Ndn, Nenf, Nfkbid, Ngfr, Nhej1, Nipal4,
Nlrc5, Nlrx1, Nnat, Nol3, Nr2f2, Ntrk1, Nts, Nxf1, Ormdl3, Oxt, P2rx1, P3h3, Pak3, Parp8, Pbx1, Pcbp4, Pcdh17, Pcdh8, Pcsk1, Pcsk1n, Pdik1l, Peg10, Pex7, Pgr, Pgrmc1,
Pitpnm1, Pla2g10, Plac1, Pnoc, Podxl2, Pola1, Ppm1m, Prkcsh, Prlr, Prmt2, Prps1l1, Prpsap1, Prpsap2, Rabif, Rbbp6, Rcn1, Rfesd, Rftn1, Rgs10, Rhbg, Rin2, Ripply3, Rnpc3, Rpf2, Rpl10,
Rpl3l, Rpn1, Rps12, Rps21, Rps25, Rps7, Rtl3, Rxfp3, S100pbp, Samsn1, Scg2, Scml4, Sdc2, Sdc4, Sell, Sema3c, Sema4g, SERPINA1, Sigirr, Slc13a1, Slc25a34, Slc5a11, Slc67a1, Slc6a11, Slc6a16,
Spcs2, Spink1, Spint2, Ssbp4, Ssh1, Ssr1, Stard3nl, Stard4, SULT1C3, Syt10, Tac2, Tbc1d10c, Tcea1, Tex22, Tfcp2, Thsd1, Tm4sf20, Tmed4, Tmem106c, Tmem161b, Tmem176a, Tmem183a, Tmem190, Tmem215, Tom1,
Tpo, Tra2b, Trh, Tril, Trp53bp1, Trp73, Trpc5, Tsn, Ttll4, Txndc5, Txnip, Tyms, Usp11, Vat1, Vax1, Wbp1, Wdr6, Wsb1, Zbtb5, Zcchc12, Zdbf2, Zfhx3, Zfp263, Zfp57, Zmym3,
ZNF483

Down-regulated or lower (300):
Abca5, Acer2, Ackr5, Acox3, Actl6a, Acvr1, Adamts17, Add3, Adipor1, Adprhl1, Agap3, Amz1, Ankle2, Apex1, Apobec2, Appl1, Arhgef2, Arl6ip4, Arl8b, Asap1, Atg4b, Atg9a, Bag5, Bicd2, Blnk,
Braf, Btbd1, Bzw2, C11ORF87, C14ORF159, C15ORF59, C1qtnf5, C2cd3, C4ORF19, C4ORF50, C8a, C9ORF41, Capn1, Ccdc102a, Ccdc43, Ccdc87, Ccdc93, Cd164l2, Cdk5rap2, Cenatac, Cenpw, Cep43, Cisd3, Ckm, Coro1b,
Cpeb3, Cps1, Cript, Cul9, Cyp2r1, Cytl1, Dab2, Dapk3, Dbp, Dcaf6, Dclk1, Ddx21, Ddx49, Ddx51, Dexi, Dhx37, Dixdc1, Dmgdh, Dnaaf10, Dph1, Drg2, Eif1ax, Eif2b3, Elp4, Eml1,
Eno1, Epha8, Epn3, Erf, Evx2, Fam107b, Fam131b, Fbxl15, Fbxw8, Foxi1, Fut2, Fyco1, Galnt9, Gfod1, Gk5, Glrx5, Glt1d1, Glt8d2, Gnb5, Golim4, Gopc, Gpr12, Gramd1b, Gtf2e1, Gtf2h5,
Haus3, Hdac9, Hectd3, Hexa, Hilpda, Hmbox1, Cpd, Hoxd1, Hpgd, Hs6st1, Ica1, Igf1r, Inhbb, Inpp4a, Inpp5a, Insr, Ints6l, Irag2, Itsn2, Jak2, Kazald1, Kcnj11, Kcnj3, Kcnma1, Kcnn1,
Kcnn4, Kcnq2, Kctd3, KIAA0586, Kif1c, Kif20a, Kif2b, Kmt5a, Krt73, Krt77, Kyat3, Larp6, Lcorl, Lig4, Lrrtm2, Lta, Luzp2, Bap1, Man2a1, Map1lc3a, Mark1, Mbd1, Mcm2, Mcts1, Mdh1b,
Med20, Med24, Mix23, Mllt6, Mlxip, Mon1a, Mrpl3, Msl1, Mtch2, Mthfd2l, Mtpap, Mylk3, Myog, Naif1, Ncapd2, Ncapd3, Ndufa3, Ndufb3, Ndufb6, Nek1, Nfic, Nkiras1, Nmrk2, Notch1, Npas3,
Nphp4, Nr1h2, Nrk, Nsmce2, Ntng2, Nuak2, Nudt12, Or51i1, Paip1, Paqr9, Parg, Patj, pc, Pde7a, Pdgfa, Pfas, Phlda2, Pklr, Pls1, Plxdc1, Pnpla7, Pole4, Polg, Polr1b, Polr1c,
Polr2j, Polr3a, Ppp1r3d, Prcp, Prdm15, Prkaa2, Prrt3, Ptcd3, Pygo2, Qrich1, Qtman, Rab3ip, Rbfa, Rbks, Rel, Rgs6, Rhou, Rims1, Rnf166, Rpa1, Rpp14, Rps6ka3, Rpusd3, Rwdd1, Samm50,
Sclt1, Scnn1b, Scrn3, Scrt2, Sec14l4, Sec23a, Sephs1, Septin5, Serf2, Sgf29, Shisa4, SIAH1, Siah2, Slc29a2, Slc34a3, Smc2, Snf8, Sntn, Soat1, Sstr3, St3gal6, St6galnac3, Stard10, Stk39, Suds3,
Supv3l1, Sv2b, Taf2, Tbc1d12, Tbl1xr1, Tcf19, Tdrd9, Tff1, Tfip11, Them4, Timm8a1, Tle6, Tmem170, Tmem184c, Tmem81, Tnks2, Togaram1, Tomm22, Trak1, Trim33, Tspan12, Ttc9, Ttll7, Ubac1, Ube2g1,
Ubxn8, Ucp3, Ugt1a6a, Usp48, Usp5, Vps13a, Wdr70, Wnt10b, Wtap, Wwp1, Ypel4, Ythdc2, Zdhhc24, Zfc3h1, Zfp2, Zfp212, Zfp62, Zfp629, Zfp704, Zfp93, Zkscan3, Zmat3, ZNF180, ZNF585A, ZNF665
